TCP11X2 (Homo sapiens): relations recorded in curated interaction databases

TCP11X2 interacts with FKBP7 (BioGRID) [PMID 32296183]; SFT2D2 (BioGRID) [PMID 32296183]; ZNF629 (BioGRID) [PMID 32296183].